Organism: Homo sapiens
Source: Enrichr library Rummagene transcription factors
Set type: gene sets mined from supplementary tables of open-access papers
Resource: https://rummagene.com/

Genes (35):
ADGRA2, G6PD, GATA4, GATA6, GEN1, GID4, GLI1, GNA11, GNA13, GNAI2, GNAQ, GNAS, GNAT2, GOPC, GPC3, GREM1, GRIN2A, GRM3, GRM8, GSK3B, GSTP1, GXYLT1, H3-3A, H3-5, H3C13,
H3C14, H3C15, HGF, HNF1A, HOXB13, HRAS, HSD3B1, HSD3B2, HSP90AA1, HSP90AA4P

Gene list: PMC6280139-noy024 Suppl Supplementary information.docx-1-GATA3 GATA3
Study: PMC6280139
